# intracellular protein-containing complex

Organism: Homo sapiens
Source: Gene Ontology annotations
Aspect: cellular component
Further genes annotated only to more specific terms: 1046
Evidence codes: IDA direct assay; IEA electronic annotation; IPI physical interaction

A protein-containing complex located intracellularly.

Genes annotated directly (7):
- STK11 (serine/threonine kinase 11): part of, IDA PMID:12805220
- POLR1D (RNA polymerase I and III subunit D): part of, IEA
- ASPSCR1 (ASPSCR1 tether for SLC2A4, UBX domain containing): part of, IPI PMID:36656859
- STRADA (STE20 related adaptor alpha): part of, IDA PMID:12805220
- VCP (valosin containing protein): part of, IPI PMID:36656859
- ADORA1 (adenosine A1 receptor): part of, IEA
- VCPKMT (valosin containing protein lysine methyltransferase): part of, IPI PMID:36656859

Identifier: GO:0140535
Parent terms: is a protein-containing complex
Child terms with annotated genes: ubiquitin ligase complex (414); proteasome complex (56); cytosolic tRNA wobble base thiouridylase complex (1); fatty acid synthase complex (1); proteasome core complex (20); cAMP-dependent protein kinase complex (10); CAAX-protein geranylgeranyltransferase complex (2); calcium- and calmodulin-dependent protein kinase complex (5); calcineurin complex (6); protein kinase CK2 complex (4); aminoacyl-tRNA synthetase multienzyme complex (11); protein N-acetylglucosaminyltransferase complex (1); proteasome core complex, alpha-subunit complex (8); TRAPP complex (17); CCR4-NOT complex (16); CCR4-NOT core complex (6); beta-catenin destruction complex (12); RNA polymerase complex (117); glutamyl-tRNA(Gln) amidotransferase complex (3); BLOC complex (19); protein acetyltransferase complex (110); ubiquitin conjugating enzyme complex (9); mannosyltransferase complex (8); nucleotide-activated protein kinase complex (11); guanyl-nucleotide exchange factor complex (28); 4-aminobutyrate transaminase complex (1); ribonuclease H2 complex (3); CBM complex (6); Bcl3-Bcl10 complex (1); I-kappaB/NF-kappaB complex (4); elongator holoenzyme complex (6); BRCA2-MAGE-D1 complex (1); RNA cap binding complex (17); aryl hydrocarbon receptor complex (8); TOR complex (12); DNA polymerase complex (19); DBIRD complex (2); methionine adenosyltransferase complex (3); tRNA-specific adenosine-34 deaminase complex (2); nonhomologous end joining complex (9); CRD-mediated mRNA stability complex (6); tRNA-splicing ligase complex (8); centralspindlin complex (3); cytosolic [4Fe-4S] assembly targeting complex (7); ciliary transition fiber (8); BORC complex (8); protein folding chaperone complex (52); centriolar subdistal appendage (10); endonuclease complex (53)
